Organism: Aspergillus nidulans FGSC A4
Source: Gene Ontology annotations
Aspect: molecular function
Evidence codes: IBA biological aspect of ancestor; IEA electronic annotation

Genes annotated directly (1):
- ANIA_03003 (putative endosome-associated ubiquitin isopeptidase (AmsH)): enables, IBA; IEA

GO term: K63-linked deubiquitinase activity
Hydrolysis of a ubiquitin unit from a ubiquitinated protein linked via the Lys63 residue of ubiquitin.
Identifier: GO:0061578
Synonyms: K63-specific deubiquitinase activity; Lys63-specific deubiquitinase activity
Parent terms: is a deubiquitinase activity
